# endothelial cell migration

Organism: Homo sapiens
Source: Harmonizome dataset GO Biological Process Annotations 2023
Set type: biological process
Association: gene-biological process associations from curated gene annotations
Measurement: association by literature curation

The orderly movement of an endothelial cell into the extracellular matrix to form an endothelium. (Gene Ontology, GO_0043542)

Genes (41):
TNFRSF25, S100P, S100A2, CORO1B, VEGFA, STARD13, PLXND1, LGALS8, CYP1B1, PXN, NELL1, ABL1, NOS3, CDH5, PRSS3P2, PTP4A3, CCN3, NR4A1, EGR3, S100A12, ADGRA2, MYH9, STAT1, LOXL2, TNFSF12,
PRKX, FSTL1, PIK3CA, LPXN, ID1, RHOA, DPP4, CDH13, RAB13, S100A9, CEL, GIPC1, SOX18, PRSS3, EMP2, MEN1

Link: http://amigo.geneontology.org/amigo/term/GO_0043542
